ZNF846
Homo sapiens, miEAA, miRTarBase mature

microRNAs (26):
- hsa-miR-5007-3p
- hsa-miR-181b-5p
- hsa-miR-600
- hsa-miR-758-5p
- hsa-miR-4452
- hsa-miR-766-3p
- hsa-miR-889-5p
- hsa-miR-4302
- hsa-miR-181a-5p
- hsa-miR-1825
- hsa-miR-218-2-3p
- hsa-miR-4262
- hsa-miR-135a-5p
- hsa-miR-1257
- hsa-miR-181c-5p
- hsa-miR-584-5p
- hsa-miR-199a-5p
- hsa-miR-181d-5p
- hsa-miR-3925-3p
- hsa-miR-135b-5p
- hsa-miR-199b-5p
- hsa-miR-6772-3p
- hsa-miR-19a-5p
- hsa-miR-19b-2-5p
- hsa-miR-6885-3p
- hsa-miR-19b-1-5p
